Organism: Arabidopsis thaliana
Source: Gene Ontology annotations
Aspect: molecular function
Evidence codes: IEA electronic annotation

Genes annotated directly (1):
- AT5G52810 (NAD(P)-binding Rossmann-fold superfamily protein): enables, IEA

GO term: pyrroline-2-carboxylate reductase activity
Catalysis of the reaction: L-proline + NAD(P)+ = 1-pyrroline-2-carboxylate + NAD(P)H + H+.
Identifier: GO:0050241
Parent terms: is a oxidoreductase activity, acting on the CH-NH group of donors, NAD or NADP as acceptor
